# histone methyltransferase activity

Organism: Candidozyma auris
Source: Gene Ontology annotations
Aspect: molecular function
Evidence codes: IEA electronic annotation

Catalysis of the reaction: S-adenosyl-L-methionine + histone = S-adenosyl-L-homocysteine + methyl-histone. Histone methylation generally occurs on either an arginine or a lysine residue.

Genes annotated directly (1):
- SET2 (histone methyltransferase SET2): enables, IEA

Further genes annotated to more specific terms (2):
DOT1 SET1

Identifier: GO:0042054
Synonyms: histone methylase activity; histone N-methyltransferase activity
Parent terms: is a protein methyltransferase activity; is a histone modifying activity
Child terms with annotated genes: histone H3 methyltransferase activity (3)
